# GDP-L-fucose metabolic process

Organism: Xenopus tropicalis
Source: Gene Ontology annotations
Aspect: biological process
Evidence codes: ISS sequence or structural similarity

The chemical reactions and pathways involving GDP-L-fucose, a substance composed of L-fucose in glycosidic linkage with guanosine diphosphate.

Genes annotated directly (1):
- fut8 (fucosyltransferase 8 (alpha (1,6) fucosyltransferase)): acts upstream of or within, ISS

Further genes annotated to more specific terms (6):
- fcsk (fucose kinase)
- fpgt (fucose-1-phosphate guanylyltransferase)
- fpgtl (fucose-1-phosphate guanylyltransferase like)
- gfus (GDP-L-fucose synthase)
- gmds (GDP-mannose 4,6-dehydratase)
- LOC116410499

Identifier: GO:0046368
Synonyms: GDP-L-fucose metabolism
Parent terms: is a nucleotide-sugar metabolic process
Child terms with annotated genes: GDP-L-fucose biosynthetic process (6)
